Disease: Hypoadiponectinemia
Species: Homo sapiens
Database: Rat Genome Database disease ontology annotations
Identifier: DOID:9006191
Synonyms: Adiponectin deficiency; ADIPOQ-RELATED CONDITION; ADPOD
Parent terms: is a inherited metabolic disorder
Evidence codes: EXP inferred from experiment; IAGP association of genotype and phenotype

Genes annotated directly (1):
- ADIPOQ (adiponectin, C1Q and collagen domain containing): EXP from CTD; IAGP from ClinVar; IAGP from OMIM
